Structure: internal cellular layer
Species: Danio rerio
Database: Alliance of Genome Resources curated wild-type expression
Description: Portion of tissue which is the innermost layer of the olfactory bulb. From Neuroanatomy of the Zebrafish Brain.
Identifier: ZFA:0000573
Synonyms: stratum cellulare internum bulbi olfactorii
Parent terms: is a anatomical entity; is a portion of tissue; part of olfactory bulb
Aspect: zebrafish anatomy

Genes expressed here (15):
- creb1a (cAMP responsive element binding protein 1a): (Adult, immunohistochemistry) PMID:17531969
- th (tyrosine hydroxylase): (Adult, immunohistochemistry) PMID:15885223
- cadm4 (cell adhesion molecule 4): (Adult, RNA in situ) PMID:18095341
- cadm2a (cell adhesion molecule 2a): (Adult, RNA in situ) PMID:18095341
- rbfox1 (RNA binding fox-1 homolog 1): (Adult, RNA in situ) PMID:38374212
- cadm3 (cell adhesion molecule 3): (Adult, RNA in situ) PMID:18095341
- slc2a3a (solute carrier family 2 member 3a): (Adult, RNA in situ) PMID:31507372
- dre-mir-221 (microRNA 221): (Adult, RNA in situ) PMID:17711588
- mir187 (microRNA 187): (Adult, RNA in situ) PMID:17711588
- prl2 (prolactin 2): (Adult, RNA in situ) PMID:19584915
- cadm1b (cell adhesion molecule 1b): (Adult, RNA in situ) PMID:18095341
- dre-mir-153a (microRNA 153a): (Adult, RNA in situ) PMID:17711588
- gria4a (glutamate ionotropic receptor AMPA type subunit 4a): (Adult, immunohistochemistry) PMID:15885223
- st8sia4 (ST8 alpha-N-acetyl-neuraminide alpha-2,8-sialyltransferase 4): (Adult, RNA in situ) PMID:18095350
- st8sia2 (ST8 alpha-N-acetyl-neuraminide alpha-2,8-sialyltransferase 2): (Adult, RNA in situ) PMID:18095350
